ATF6B
Homo sapiens, Harmonizome dataset Pathway Commons Protein-Protein Interactions

activating transcription factor 6 beta. The protein encoded by this gene is a transcription factor in the unfolded protein response (UPR) pathway during ER stress. Either as a homodimer or as a heterodimer with ATF6-alpha, the encoded protein binds to the ER stress response element, interacting with nuclear transcription factor Y to activate UPR target genes. The protein is normally found in the membrane of the endoplasmic reticulum; however, under ER stress, the N-terminal cytoplasmic domain is cleaved from the rest of the protein and translocates to the nucleus. Two transcript variants encoding different isoforms have been found for this gene. [provided by RefSeq, Oct 2008] (NCBI Entrez Gene Database, 1388)

Link: http://www.ncbi.nlm.nih.gov/gene/1388
Set type: interacting protein
Association: protein-protein associations from low-throughput or high-throughput protein-protein interaction data
Measurement: association by data aggregation

Genes (17):
MAPK3, NFYC, XBP1, MAX, CDK6, CREBZF, MBTPS1, HNF4A, SUMO2, ATF6, PHOX2A, UBC, MBTPS2, MAPK1, NRF1, NFYA, TAF1
